Organism: Mus musculus
Source: Gene Ontology annotations
Aspect: molecular function
Evidence codes: IEA electronic annotation; ISO sequence orthology; ISS sequence or structural similarity

Genes annotated directly (4):
- Mtarc1 (mitochondrial amidoxime reducing component 1): enables, IEA; ISO
- Mtarc2 (mitochondrial amidoxime reducing component 2): enables, IEA; ISO
- Aox1 (aldehyde oxidase 1): enables, ISS (has input nitrite); ISO
- Nqo2 (N-ribosyldihydronicotinamide quinone reductase 2): enables, IEA; ISO

Further genes annotated to more specific terms (15):
Aldh1b1, Aldh2, Cbs, Cyb5b, Cyb5r3, Cygb, Cyp1a2, Gmpr, Gmpr2, Gphn, Mb, Ngb, Suox, Uox, Xdh

GO term: oxidoreductase activity, acting on other nitrogenous compounds as donors
Catalysis of an oxidation-reduction (redox) reaction in which a nitrogenous group, excluding NH and NH2 groups, acts as a hydrogen or electron donor and reduces a hydrogen or electron acceptor.
Identifier: GO:0016661
Parent terms: is a oxidoreductase activity
Child terms with annotated genes: nitrate reductase activity (3); oxidoreductase activity, acting on other nitrogenous compounds as donors, cytochrome as acceptor (6); oxidoreductase activity, acting on other nitrogenous compounds as donors, oxygen as acceptor (1); oxidoreductase activity, acting on other nitrogenous compounds as donors, with NAD or NADP as acceptor (4); nitrite reductase activity (11)
